Structure: notal microchaeta
Species: Drosophila melanogaster
Database: Alliance of Genome Resources curated wild-type expression
Description: A short sensory bristle of the notum (mesothoracic tergum ; FBbt:00004580). There are around 200 of these, all with a bristle pointing posterior to their socket. They are arranged into approximately parallel rows running anterior to posterior.
Identifier: FBbt:00004322
Synonyms: notal sensillum trichodeum
Parent terms: is a adult mesothoracic sensillum; is a trichoid sensillum; part of mesonotum

Genes expressed here (1):
- Crys (Crystallin): (pupal stage P7, immunohistochemistry) PMID:19718746; (pupal stage P6, immunohistochemistry) PMID:19718746; 2 more
